Organism: Homo sapiens
Source: Gene Ontology annotations
Aspect: biological process
Evidence codes: IEA electronic annotation; IMP mutant phenotype; ISS sequence or structural similarity

Genes annotated directly (2):
- ENPP7 (ectonucleotide pyrophosphatase/phosphodiesterase 7): involved in, ISS; IEA
- PRKCD (protein kinase C delta): involved in, IMP PMID:19279011

GO term: positive regulation of sphingomyelin catabolic process
Any process that activates or increases the frequency, rate or extent of sphingomyelin catabolic process.
Identifier: GO:2000755
Synonyms: positive regulation of sphingomyelin breakdown; positive regulation of sphingomyelin catabolism; positive regulation of sphingomyelin degradation
Parent terms: is a positive regulation of phospholipid catabolic process; is a regulation of sphingomyelin catabolic process
Regulates: positively regulates sphingomyelin catabolic process
